# musculoskeletal system disease

Organism: Homo sapiens
Source: Alliance of Genome Resources disease annotations
Further genes annotated only to more specific terms: 2756
Evidence codes: IAGP association of genotype and phenotype; IEA electronic annotation; IEP expression pattern

A disease of anatomical entity that occurs in the muscular and/or skeletal system.

Associated genes (13):
- MYF5 (myogenic factor 5): implicated via orthology, IEA based on hlh-1 (Cel)
- MYOG (myogenin): implicated via orthology, IEA based on hlh-1 (Cel)
- APC (APC regulator of Wnt signaling pathway): implicated via orthology, IEA based on Apc (Rno)
- BMPR1B (bone morphogenetic protein receptor type 1B): implicated, IAGP PMID:14523231
- MYF6 (myogenic factor 6): implicated via orthology, IEA based on hlh-1 (Cel)
- TP63 (tumor protein p63): implicated, IAGP PMID:20410354
- POR (cytochrome p450 oxidoreductase): implicated, IAGP PMID:15793702
- HOXA13 (homeobox A13): implicated, IAGP PMID:9020844
- BMP4 (bone morphogenetic protein 4): marker via orthology, IEA based on Bmp4 (Rno)
- IRF6 (interferon regulatory factor 6): implicated, IAGP PMID:12219090
- PLAU (plasminogen activator, urokinase): marker, IEP PMID:20646237
- MSX2 (msh homeobox 2): implicated, IAGP PMID:10742103
- MYOD1 (myogenic differentiation 1): implicated via orthology, IEA based on hlh-1 (Cel)

Associated genes: implicated, IAGP (7):
WIPI2 COL27A1 SUZ12 TRPM3 TBXT PCDHGC4 HS2ST1

Identifier: DOID:17
Synonyms: musculoskeletal disease; musculoskeletal diseases; orthopedic disorder; orthopedic disorders
Parent terms: is a disease of anatomical entity
Child terms with annotated genes: autoimmune disease of musculoskeletal system (531); musculoskeletal system cancer (374); muscular disease (773); bone disease (1449); cartilage disease (254); neuromuscular disease (1021); connective tissue disease (1856); Jaw Diseases (129); Foot Deformities (50); Musculoskeletal Abnormalities (740); Hand Deformities (67)
